Set: Perihypoglossal nuclei
Species: Mus musculus (genes given as human orthologs)
Database: Harmonizome dataset Allen Brain Atlas Adult Mouse Brain Tissue Gene Expression Profiles
Set type: tissue
Association: gene-tissue associations by differential expression of gene across tissues
Measurement: gene expression by in situ hybridization

High expression (793):
TSPAN3, PRPF4, LOC100129924, DUSP13B, NPC2, C4orf17, PRELP, PARG, PDCD6, ITPRIP, SYN3, FAU, NDUFAF7, MAGEE1, NXN, LAMB1, ADAP2, NELFB, VAT1L, GNG5, ST6GALNAC2, PUS7, SHBG, SDHB, TRAPPC8,
ALDOA, AK8, DCAF11, SMG6, PDSS2, ACAD8, MBTPS2, DPH1, NUCB1, ZNF616, SNX22, DHX29, PCYOX1, CGNL1, GARS1, MORF4L1, PTGR2, PDIA3, SUCLG2, PDGFRB, MGAT4B, THOC5, CCDC61, RAVER1, COQ9,
SOX18, MICOS10, BABAM1, MORN2, LETM1, RASEF, CFAP69, DGKQ, PDZD7, ZNF106, UHMK1, HSPA9, ABHD2, PRDM2, ATP5MC1, LRAT, DMAC2, GOT1, CDADC1, SYT4, KIF1A, LONP2, ELOVL7, MAST2, SLC2A2,
PDZK1, PLEKHB2, MIX23, NDUFA9, COL13A1, MYF5, MOCS2, DNM1L, KRT18, IZUMO1, PTPRC, MAP1LC3A, SELENOI, FGGY, TYMP, NT5C3B, LGALS3BP, TAFAZZIN, TMEM62, TMED6, NPLOC4, SEMA3B, LAMA5, MAP4K2, TSEN15,
NEURL1B, APLP2, ACACB, SOD3, ACE, TUBGCP6, SMIM23, AQP1, DUSP12, SDCBP, CHCHD10, WDR17, MAP2K7, ETFB, DSTN, TLE2, CSRP2, FZD4, KCNK9, ABHD12, ATP5MK, TMX2, CLEC4D, TTC12, CACFD1,
EIF3J, COL4A5, SF3A3, PRR32, EFS, MLF1, MROH1, PRPF18, OCA2, SLC24A5, MOV10L1, ATP8A2, ZCWPW2, TMEM72, RTL5, MAB21L2, SNAPC1, MMUT, SLC35A3, SMAP2, PGAM1, CLDN23, HPS4, BICD2, RGSL1,
CDC25A, FMO4, EEF1AKMT2, GLB1L2, BSCL2, TMCO1, KCNK7, HSPH1, SERINC3, NRBP1, SMPDL3A, PBX1, ASB14, LDHD, ACP6, ACBD5, NPM3, C11orf65, PYGB, STRA6, PCOLCE2, LSM14A, TMEM237, OTX2, LONP1,
KDM4D, PDE6B, NDUFS3, RAP1GAP, RPL37, GAN, SLC13A4, FAM3B, CISD3, TLN1, PDPN, DOP1A, RWDD3, DSTYK, ADPRH, GLTPD2, FREM1, CTSV, SLC28A3, ATP6AP2, MECR, EOGT, DGAT1, TMEM41B, GRIK4,
PSME3IP1, RHOA, GRK2, HSPD1, LIMD1, SSUH2, PSMD12, RNFT2, TOM1L1, ELP1, DEF8, LY6G5B, HSP90B1, C19orf18, PGPEP1L, IRF7, DNAJB7, UTP3, ABCC5, ARHGAP12, ETFA, KIF9, SNX6, CNOT1, PNMA3,
SNX32, KLHL32, YAP1, PREPL, WDR86, FNDC5, TBC1D9, KL, MAST4, ARHGAP42, HDGFL2, LCN9, PBLD, WASHC5, FMO5, CEP57, MKKS, RBM39, PHLPP2, MRPS18A, CCDC120, SLC35D2, MVB12A, EMP1, ACTR10,
PLEKHM2, ODAD1, DOK7, TRPM3, IGFBP3, UBE2D2, ACADL, LAMA1, TMEM192, STAM, SNTA1, ASCC1, CCDC32, HCRTR2, REM1, FKBP9, ACTL6A, NOX1, MAP2K3, FOXA3, NKAIN3, CLEC4G, CLTC, GSPT1, ZNF507,
CLDN2, FAM162A, RBPMS2, SCARF2, LNPK, ANTKMT, PDHB, MTMR2, KIF26A, CRAT, LRPPRC, CLCN7, SSBP3, SLC16A2, NUDT22, ASNSD1, KIFC3, TLE5, CIMAP1A, FOLR1, FADS1, FGD4, RRM1, MSX1, NIPSNAP2,
TTR, EIF2A, ZFP69, CDC50A, C4orf51, LAMC3, PABPC1, TSPO, ISCU, POLDIP2, SEC24C, CCDC13, IL7R, MOB4, WFIKKN2, TIMM29, MED19, AGO1, FSCN3, MPHOSPH10, PRPF40B, SLC25A3, RRAGC, A2M, AMIGO3,
GPSM3, STIP1, LYPLA1, FH, TTC1, NPBWR1, NDUFB10, COA3, RIN3, C16orf90, AASS, NDUFA5, ID1, HFE, AARD, SH2D4A, B3GAT3, ACAA2, BCKDHB, TRIP11, SGK1, TMC7, MCOLN1, KCNE2, RGS5,
PNRC1, ABO, MAP6, ATP6V1A, MED12, UBE2N, TCF19, SORBS3, STEAP1, ADAMTS6, USP20, DNAJC5G, KLC4, OR51T1, ZKSCAN2, EXOC6B, HM13, CLASP1, MICALL2, UBE3C, C8B, QRICH2, DRC11, SLC25A17, TCTN2,
RNF166, FXYD3, COL8A2, SGPL1, CSPG4, SLC37A2, LYRM4, IDE, CCT3, SETDB1, ANKMY1, PLXNB2, SULF1, EPHX1, S1PR3, HAPLN2, BPIFB2, EFCAB14, MYH10, RBMS3, SLBP, RILP, STON1, RNMT, CLDN1,
RNF41, FAM120B, GFRAL, NOM1, CANX, SELENBP1, STAT4, COL6A6, PRPS2, RAB9A, LCN10, MAP1LC3B, UBXN1, MTREX, C18orf54, RPL28, KLHL1, RNF115, ZRANB3, IFNK, SUOX, KRT34, SCAP, GAS2L1, RLIM,
RAG2, USO1, ZMAT3, PPP1R13B, HK3, TRAT1, PPFIBP2, EPS15L1, DNAI4, NPHP3, ETFRF1, TMEM260, IDH3B, NHS, RHOH, ATG9B, NDUFB2, CTNNA1, MRPS25, AHCYL2, NDP, PSMB2, ZFYVE16, DDX1, CENPP,
SPINT2, PSMA7, CLPB, SCRN3, TBC1D15, IQCH, TMEM255B, SLC26A11, PKHD1L1, SLC4A5, TMTC1, FBXO33, SCN9A, RB1CC1, ABCA13, SENP5, IQCF1, ADIPOR2, LTBP3, SUPT3H, CCDC38, RNF14, AHCYL1, ANAPC2, MFSD12,
MUSK, CSF2RA, STK33, CBFA2T2, CPSF2, FBXO42, ZNF551, MRPL4, COL4A3, MAPK13, RINT1, KATNB1, RNF145, COG5, PSMD2, COL8A1, STEAP2, GLS2, WDR20, AGPS, DHX9, GLB1L3, SNAP23, LIMK2, DNAJC5B,
NCOR2, TSPAN17, OGDHL, OR4E2, MCCC1, DSCC1, INSRR, HSPA5, GCNT3, NDUFS8, OFD1, SERPINF1, TEDC2, WT1, GAS6, ALDH7A1, CIB3, OTOR, SHOX2, NME5, QNG1, CATSPER2, NINL, TRIM24, RAB22A,
H1-8, MRPL11, DNAJA2, CEPT1, MIMS1, XCL1, FSIP2, SACM1L, ZBP1, GPR160, FRS3, RUNX1, BPNT1, GNS, TEKT4, ECSIT, CCDC177, CEP164, OIT3, TUBB1, GJD4, SEMA3A, FAM209B, C8orf74, ARAP1,
RCC2, IDH3A, TM2D2, DOK1, CAPN7, ZC3H8, GPR55, MCAT, MARK1, CAB39L, HK1, ABAT, GADD45G, TAX1BP1, PSMC1, KRT40, TM9SF4, FITM2, SLC25A37, SLC35B1, MINAR1, PLCE1, ENO1, ABCA4, HADHA,
RSPH3, DET1, GGA2, TMEM135, MSRB3, GPATCH2L, DNAJC27, PJA1, MDGA1, PSMD5, PARN, GABRA6, ADGRG4, KPNA6, RIPPLY2, SLC25A5, LRRC34, ZFP2, SPRYD3, TRAP1, ODR4, ADGRF4, BCL2L1, NDUFB6, OR1D2,
PNPLA5, UGCG, SGSM3, PTAFR, MCF2, SCN1A, NEK9, POLR3K, TINAG, KIRREL2, PCSK4, RALGPS1, COG7, GAL3ST2, ERLIN2, MYH7, EFEMP1, NUBPL, LRRC47, THUMPD2, LRRC10B, P2RY14, CNNM2, SLC31A1, SLC31A2,
GRIPAP1, ITGB2, TIGAR, UBXN11, DCAF8, SUDS3, LEMD3, HSPB1, SPMAP2, ITGA2, BNIP3L, MPI, OXA1L, HAUS1, PDE7A, PLBD2, CARMIL2, EIF3K, EIF2AK1, SRXN1, SRSF9, ANKRD34B, TAS2R13, MROH7, ANKRD35,
EIF2S2, ANKRD55, MTMR3, ARL13A, FXR1, EVI5, SPEN, NOBOX, SPOCK2, INPP5F, DLEC1, TPI1, DDR1, CARD19, TMEM87B, COX7B, WDR73, FGFR4, CABP7, PDCD6IP, COX4I1, ERC1, ABCC2, TMEM232, CFAP43,
PHACTR2, NUDCD1, EHD3, PRDM6, ZSWIM8, SNAPC2, ZNF622, THTPA, SLC39A9, NEK3, DOCK11, SNCG, ACBD4, PTGES3, CNPY1, TKTL2, IP6K1, EPGN, HERPUD1, VCAM1, SUPT4H1, RBPJ, ACLY, SNX4, GPATCH8,
UBE2Z, ANXA5, MSANTD4, GUCY1A2, UTS2B, OAT, LAT, SLC39A12, NDUFC2, OR6K2, MFRP, UBA3, YTHDF1, MYRFL, RPL31, FAM124B, MARK4, NCOA4, DNASE1L1, IGFN1, PNP, USP40, NAP1L2, CD36, UNC80,
IPO8, PDK4, ATP5MG, TFRC, BEST1, MGAT5, N4BP3, POLR3A, PAFAH1B3, KDM2B, TPD52L2, ATP5MC3, NOTO, RIDA, NDUFB5, ZNF274, TOR3A, GLIS3, GMEB2, GTF3A, TMF1, TSLIG1, CNN3, CYP20A1, TSSC4,
CAPN1, PDIA6, MORF4L2, SYCE3, C20orf96, CLPS, DECR2, TAS2R7, MGMT, AMBP, EXTL2, TNS2, METAP1, UTP15, ZNF639, PTPRA, ALG1, FAM227A, HEPHL1, SOX5, OSM, IDS, CFLAR, ESRRB, UBQLN1,
KRT32, ZBTB4, MYL12B, STARD13, PLEKHM1, FKTN, SLC12A6, PHB1, NDUFA3, ABCB8, ZNF112, NSDHL, FBXW2, UFD1, CLCN6, TIMM8A, SAMD10, GPR75

Low expression (625):
TTC8, CSN3, GPR3, ADAM12, PHTF2, XPO1, MFAP2, C1orf56, HMG20A, IDO2, ESRP1, GALNT18, LITAF, CDC42SE1, POLE2, NUP107, GIMAP6, KY, SUN5, FAM89A, SPATA2L, BKGD, PRSS16, CPT1B, CENPT,
SCN5A, RSF1, APOC4, TGM4, TAGAP, CDCA5, USP30, TES, ARAF, NOX4, SH3BP2, DHX32, ALDH3A2, FAM32A, LRRC32, CCDC9, WDR45B, FGG, KRAS, SIX2, SPATA32, SMTNL1, NUDT13, HTRA3, GUCY2C,
ATXN1, ZFP36, NUDT9, PIGA, GPR155, FTSJ1, DNASE2B, DPF1, CCSAP, TLCD4, SLC3A1, PEX7, NFE2, NXNL1, MAK16, GPR156, SLC36A2, HEG1, BSND, PLEKHF1, GPR39, SORCS2, EXTL3, SESN2, MED13L,
CTPS2, NCAN, AGPAT1, IL18R1, MORC1, PCSK5, CAMK2B, S100G, LHX2, MRPS17, CIDEC, RABIF, POLR1G, RPL35, ABHD16A, SMIM24, AGER, EYA3, PTH2R, NOP16, CORO1A, ASIC1, CDCA3, SNRNP70, TMPRSS7,
CDHR5, PIWIL1, GDF6, BROX, DERL1, KLHL10, TRAF1, C15orf40, SOX14, MLF2, EFNA1, RGMB, TIMMDC1, NUP58, RBSN, KLHL28, BORCS7, SCAMP4, MAZ, SDS, EPC2, TNNC1, HEBP1, LHFPL4, ST6GALNAC1,
FAM167B, CCNC, CHTF8, ZGRF1, JPH4, STK26, TERT, MPIG6B, C21orf91, MEF2D, MARK3, COL23A1, DVL2, ECE1, FZD1, SCLY, AADAT, C1RL, RPTN, CYRIA, COA5, NANS, XXYLT1, MED26, FNDC7,
RSPH6A, MED25, MGAT1, DCTN2, EPX, CENPH, RNF180, CRLF1, ETFBKMT, KCNK10, GPR26, PPP1R3C, DIMT1, MED30, NAGS, CST5, ZNF334, FXN, SSC5D, SLC19A3, GAS7, DAB1, PRR23A, ZC3H12D, C5orf47,
RPAP2, GGA1, MTMR12, MSC, FBLIM1, ZBTB5, MRI1, TEX13A, GATB, CALHM2, CCDC198, MALT1, YIPF5, CD2, LRIG3, SSX2IP, FOXO1, FBXL8, HSD17B4, BCL11B, ALKBH4, CST6, MICAL2, ANKRD53, AEBP2,
GPR34, R3HDM1, DGKH, ZNF408, CPT1C, NMD3, MBOAT2, CETN2, BET1L, UBR7, ENAM, RIMS2, ZBTB12, PIK3CG, SYS1, RAD54B, CD7, CERS6, SERPINA6, MAP3K12, NMI, NANP, ZC3H18, NHERF1, ECD,
PCNX1, GTF2E2, ARHGDIB, LILRA5, ALG8, PPIF, SEMA4A, ARX, CDX1, MOV10, GATD1, RASA3, CEP57L1, ICAM2, ZNF282, LRRC2, RAD21, CACNA1D, GARIN5B, CHCHD6, GBA2, TPK1, DPPA5, GUCA2A, SMIM7,
SPTY2D1, KBTBD4, ABTB2, ZNF281, MCOLN2, CSTPP1, TMEM116, MOXD1, LRRC42, EFHB, NME3, CHD3, LRFN4, FOXJ3, LARP4B, SLC30A2, POLR3GL, ARID3A, LMCD1, IL31RA, P2RX7, ENPP1, MECP2, IFRD1, TEP1,
KIAA1191, TMEM144, LRRC19, C9orf152, MSX2, GPR4, FOXP3, MANSC4, KCNJ9, LYPD1, DPY30, POGK, GNAI1, PRR5, DCAKD, CCDC12, OSBPL10, RRH, MCCC2, F2RL1, FANCD2, TMEM161B, BCAP29, ABCA8, PARP8,
ASIC2, HNRNPDL, GALNT13, RBM8A, SIRPB1, YIPF4, PRSS46P, LYSMD4, CCDC166, RHEBL1, PPP1R17, PLCH2, NCEH1, DRD3, LRRC3B, C11orf86, ERLEC1, MRPL36, SIRPA, INSM1, NNMT, TAL2, EPN2, SMC2, XPO7,
HS3ST1, PTPN6, RARRES1, PFAS, SIL1, TOX3, ZNF638, TMEM213, XRCC6, FBXO32, RGL2, TCP1, DHFR, TWF1, RFX7, EDAR, INTS13, CALML5, SIRT7, OXSM, ACE2, DCTN5, PIGL, GRIN1, AGFG1,
GABRA4, PLA2G3, MACC1, CSF3R, CDPF1, PNRC2, MPP2, RAMP3, MEX3C, PRICKLE2, DERL2, CES5A, TOP1, TMC8, VPS8, MEGF6, PLXNC1, GDPGP1, TMEM132D, DBP, U2AF2, ITGAL, EFCAB6, EIF2AK3, RBKS,
ZFAND3, PCK2, SLC23A1, NOPCHAP1, AGXT, MAN1A2, AMER3, RAC1, SH3TC2, PEX6, MNT, CIRBP, RGS9, KCNMB4, BANP, WDR91, CTSA, ELAPOR1, RITA1, CD47, BAZ1B, ZSCAN20, TMEM64, USP1, ST8SIA6,
LOC728637, AUP1, MTG2, LEMD2, ARHGAP45, SYPL2, NFXL1, THAP7, PPP3R1, USP37, RCSD1, MAP7D1, PXDN, TIA1, NAA35, RAB5C, TMEM121B, LIMD2, CDH4, GFRA2, PRND, QPCT, CARF, CHMP4C, ZHX2,
NAT14, LACTB2, DMAC1, NARS2, KIF2C, CBX1, STAMBP, SMYD1, RTL1, C19orf81, ANKRD26, BTBD3, EPM2AIP1, GLMN, AGPAT5, CDKN1B, ZNF317, CALHM6, TAC3, CDC42SE2, MPLKIP, RAB17, RREB1, DLG4, SMG9,
INPP5B, PKP1, ZNF239, PAPSS1, AP3M2, EEPD1, COL18A1, ARR3, PAQR3, CIMIP6, PHKG1, RORB, KLC3, ST3GAL2, TSLIG2, FLOT1, RAD54L2, HMGCR, SIGLEC10, CLIC3, CTDNEP1, RAI2, NEUROG3, GRM3, NOL11,
MPRIP, DOCK2, ZAR1, SFXN2, ZC3H10, CCR5, EBI3, FAM133B, NKG7, PHAF1, ZFP28, GPR137C, KRT80, MAPK7, CDK5R1, EVA1C, POLR1D, PHF23, GNB1, SYNGR4, ATP23, PAX3, CRYBG1, GSTM3, HNRNPU,
NLRC3, TSPAN14, SYT5, ATF7IP, THAP12, FCER2, ALG3, SSH1, NARF, DGAT2, OCRL, SFXN1, HDC, NUMA1, PRMT2IP, IKZF3, FAF1, IL24, OBP2B, HERC1, CCDC169, PDE8B, DPYS, GRIK2, LUC7L,
EMP3, KALRN, EIF2B2, MTCL1, IL12B, TMEM150A, TGM5, ASIC4, KCTD13, SAXO5, HPRT1, HTRA4, KLHL40, RNASE10, SPEM1, RBM12, YTHDF2, FBH1, C3orf62, CCNB3, ARHGAP17, PPP1R16B, ABHD13, TP53I11, ATP6V1B1,
CARD11, SEBOX, CHST4, ISL2, WDR19, LYRM2, WDR13, INCA1, ABCE1, DHX33, ITK, CNTF, MMP1, SYNPR, DOK3, PABPC5, DDAH1, ARNT, GNAQ, RNASEK, VAX1, SLCO2B1, MAIP1, KCNS2, OSBPL11,
GABRA5, CTU1, RSL24D1, CELF3, PRAP1, SYT1, C1QTNF7, CXCL17, PCDHGB5, BLNK, LALBA, SOFU1, SLITRK6, IL17RD, SLC41A1, CCIN, KLF9, MMP14, CISD2, RUNDC3B, SHARPIN, NMT2, SMARCE1, EMC3, B4GALT3,
CFAP410, PLEKHO2, KIAA0825, EIF3M, CRTC1, ISCA1, ANKRD60, ADCY4, UNC13B, CHN2, TIMM17B, MCM5, EXOC3L2, FERD3L, CWC27, LRRC56, GCK, SLC43A3, BMP15, BLOC1S3, ZNF143, FGF7, PLPPR4, CXCR3, IL23A
